Organism: Candidozyma auris
Source: Gene Ontology annotations
Aspect: molecular function
Evidence codes: IEA electronic annotation

Genes annotated directly (1):
- B9J08_001355: enables, IEA

GO term: phosphodiesterase I activity
Catalysis of the sequential hydrolytic removal of 5'-nucleotides from the 3'-hydroxy termini of 3'-hydroxy-terminated oligonucleotides.
Identifier: GO:0004528
Parent terms: is a exonuclease activity; is a phosphoric diester hydrolase activity
